Gene list: PMC6448793 F3
Species: Homo sapiens
Database: Enrichr library PFOCR Pathways 2023
Study: PMC6448793
Set type: genes read from a pathway figure of a published paper
Resource: https://pfocr.wikipathways.org/

Genes (18):
- AXIN2 (axin 2)
- BCL2 (BCL2 apoptosis regulator)
- CCND3 (cyclin D3)
- DAAM1 (dishevelled associated activator of morphogenesis 1)
- GLI1 (GLI family zinc finger 1)
- GLI2 (GLI family zinc finger 2)
- GLI3 (GLI family zinc finger 3)
- HES1 (hes family bHLH transcription factor 1)
- LRP5 (LDL receptor related protein 5)
- LRP6 (LDL receptor related protein 6)
- MYC (MYC proto-oncogene, bHLH transcription factor)
- PDGFRA (platelet derived growth factor receptor alpha)
- PLCB1 (phospholipase C beta 1)
- PTCH1 (patched 1)
- PTK7 (protein tyrosine kinase 7 (inactive))
- SHH (sonic hedgehog signaling molecule)
- SMO (smoothened, frizzled class receptor)
- SUFU (SUFU negative regulator of hedgehog signaling)
